PMC5803214-41598 2018 20791 MOESM3 ESM.xlsx-HIV-1 Vs uninfectedControl down-Unnamed 4
Homo sapiens, Enrichr library Rummagene signatures

Study: PMC5803214
Set type: gene sets mined from supplementary tables of open-access papers
Resource: https://rummagene.com/

Labelled down (31):
DBNDD1, GPR142, KRTAP5-7, RFX8, ZBTB3, PYCR3, SPINK14, ZFP57, TMEM39B, ADAM33, FBXW10, CASQ1, XPNPEP3, DOP1A, KRTAP5-10, FBXW10B, KRTAP5-2, FTMT, WFDC9, GPRC6A, SEMA4F, SPACA9, RNF157, ARL9, NSD1,
DISP3, GALR2, ACVR1B, HOMER2, DNAH10, SNX30
